Organism: Homo sapiens
Source: miEAA, miRBase Seed family mature

microRNAs (1):
hsa-miR-4664-3p

microRNA set: UUCCGGU
